Reactome Pathways 2024
Organism: Homo sapiens
Source: Harmonizome
Sets of proteins participating in pathways from Reactome, updated for 2024

PTK6 Regulates Cell Cycle: CCND1, CCNE1, CDK2, CDK4, CDKN1B, PTK6
Transfer of LPS from LBP carrier to CD14: CD14, LBP
Essential fructosuria: KHK
MPS IV - Morquio syndrome A: GALNS
NGF-independant TRKA activation: ADCYAP1, ADCYAP1R1, ADORA2A, NTRK1, NTRK2
MDK and PTN in ALK signaling: ALK, MDK, PTN, PTPRZ1
SUMO is conjugated to E1 (UBA2:SAE1): SAE1, SUMO1, SUMO2, SUMO3, UBA2
Vitamin B1 (thiamin) metabolism: SLC19A2, SLC19A3, SLC25A19, THTPA, TPK1
Intestinal hexose absorption: DDI2, SLC2A2, SLC2A5, SLC5A1
Diseases of propionyl-CoA catabolism: MMAA, MMUT
Regulation of thyroid hormone activity: DIO1, DIO2, DIO3
Activation of BMF and translocation to mitochondria: BMF, DYNLL2, MAPK8
NFE2L2 regulating ER-stress associated genes: ATF4, CREBBP, EP300, MAFK, NFE2L2
Nilotinib-resistant KIT mutants: KIT
PTK6 Expression: HIF1A, NR3C1, PELP1, PTK6
Negative feedback regulation of MAPK pathway: BRAF, MAP2K1, MAP2K2, MAPK1, MAPK3, RAF1
Tandem pore domain halothane-inhibited K+ channel (THIK): KCNK13
Release: BLOC1S6, GNL3, PBRM1, XK, ZNF384
Regorafenib-resistant PDGFR mutants: PDGFRA
RUNX2 regulates chondrocyte maturation: CBFB, GLI2, HDAC4, IHH, RUNX2
Resistance of ERBB2 KD mutants to trastuzumab: CDC37, ERBB2, ERBIN, HSP90AA1
MPS II - Hunter syndrome: IDS
Organic anion transport: SLC22A11, SLC22A12, SLC22A6, SLC22A7, SLC22A8
  The directed movement of organic anions into, out of or within a cell, or between cells, by means of some agent such as a transporter or pore. Organic anions are atoms or small molecules with a negative charge which contain carbon in covalent linkage. (Gene Ontology, GO_0015711)
Diseases of Cellular Senescence: CDK4, CDK6, CDKN2A
Localization of the PINCH-ILK-PARVIN complex to focal adhesions: ILK, ITGB1, PARVA, PXN
Developmental Cell Lineages: EGF
Alternative complement activation: C3, CFB, CFD, CFP, GZMM
Oligomerization of connexins into connexons: GJA1, GJB1, GJB2
Loss-of-function mutations in DBT cause MSUD2: BCKDHA, BCKDHB, DBT, DLD
Scavenging by Class B Receptors: APOA1, APOB, CD36, SAA1, SCARB1, SSC5D
